Organism: Xenopus tropicalis
Source: Alliance of Genome Resources disease annotations
Evidence codes: IEA electronic annotation

Associated genes (4):
- fgfrl1 (fibroblast growth factor receptor like 1): implicated via orthology, IEA based on Fgfrl1 (Mmu)
- letm1 (leucine zipper-EF-hand containing transmembrane protein 1): implicated via orthology, IEA based on Letm1 (Dme), MDM38 (Sce)
- letm2 (leucine zipper and EF-hand containing transmembrane protein 2): implicated via orthology, IEA based on Letm1 (Dme), MDM38 (Sce), YLH47 (Sce)
- nsd2 (nuclear receptor binding SET domain protein 2): implicated via orthology, IEA based on Nsd2 (Mmu)

Disease: Wolf-Hirschhorn syndrome
A chromosomal deletion syndrome that is characterized by distinct craniofacial features, hypotonia and intellectual disability and has material basis in a hemizygous deletion of chromosome 4p16.3.
Identifier: DOID:0050460
Synonyms: 4p deletion syndrome; 4P PARTIAL MONOSOMY SYNDROME; 4p- Syndrome; CHROMOSOME 4p16.3 DELETION SYNDROME; chromosome 4p deletion syndrome; Chromosome 4p Monosomy
Parent terms: is a chromosomal deletion syndrome; is a Multiple Abnormalities
